Organism: Mus musculus
Source: Enrichr library MGI Mammalian Phenotype Level 4 2024
Set type: genes associated with a phenotype
Resource: http://www.informatics.jax.org/

Genes (15):
- Trpc4ap (transient receptor potential cation channel, subfamily C, member 4 associated protein)
- Bmal1 (basic helix-loop-helix ARNT like 1)
- Nf1 (neurofibromin 1)
- Nsun2 (NOL1/NOP2/Sun domain family member 2)
- Rassf9 (Ras association (RalGDS/AF-6) domain family (N-terminal) member 9)
- Tbk1 (TANK-binding kinase 1)
- Gk5 (glycerol kinase 5)
- Fgf5 (fibroblast growth factor 5)
- Clock (clock circadian regulator)
- Dsg4 (desmoglein 4)
- Lmna (lamin A)
- Nom1 (nucleolar protein with MIF4G domain 1)
- Gsdma (gasdermin A)
- Acer1 (alkaline ceramidase 1)
- Dgat1 (diacylglycerol O-acyltransferase 1)

Gene set: Abnormal Hair Cycle Anagen Phase MP:0008858
